# 7-Amino-4-methylcoumarin

Organism: Homo sapiens
Source: DSigDB
Evidence: PubChem bioassay activity

Targets (2):
- KLK7 (kallikrein related peptidase 7)
- GAA (alpha glucosidase): Potency 35.4813 uM
